positive regulation of transcription of nucleolar large rRNA by RNA polymerase I
Danio rerio, Gene Ontology annotations

Any process that activates or increases the frequency, rate or extent of transcription of nuclear large rRNA mediated by RNA polymerase I.

Identifier: GO:1901838
Synonyms: activation of transcription of nuclear rRNA large Pol I transcript; positive regulation of transcription of nuclear large rRNA transcript from RNA polymerase I promoter; positive regulation of transcription of nuclear rRNA large Pol I transcript; up regulation of transcription of nuclear large rRNA transcript from RNA polymerase I promoter; up regulation of transcription of nuclear rRNA large Pol I transcript; up-regulation of transcription of nuclear large rRNA transcript from RNA polymerase I promoter
Parent terms: is a positive regulation of transcription by RNA polymerase I; is a regulation of transcription of nucleolar large rRNA by RNA polymerase I
Regulates: positively regulates nucleolar large rRNA transcription by RNA polymerase I
Aspect: biological process
Evidence codes: ISS sequence or structural similarity

Genes annotated directly (1):
- nol11 (nucleolar protein 11): involved in, ISS
